DNTTIP1 (deoxynucleotidyltransferase terminal interacting protein 1)
Homo sapiens, ChEA3 tissue library, urinary

Content: genes co-expressed with the factor in samples of this tissue

Co-expressed genes (300):
CTNNBL1, PSMB7, COPS6, PDRG1, BUD31, PUF60, SNRPC, RNF113A, PSMA7, NTMT1, AATF, EBNA1BP2, PSMB2, ARPC5L, CCDC124, TMEM11, PSMC3, NUDC, BCL2L12, POP7, EMC6, SCAMP3, UQCC4, RPL26L1, NSDHL,
AP2S1, EMC8, PES1, TOR2A, UBE2C, STK32C, NXT1, MRPL58, SNRPD2, PPM1G, MRPL14, CCDC137, ZNF511, CCDC167, LAS1L, SNRPD3, SURF2, STOML2, PRELID1, PSMB5, MAGOH, PSMD13, ALKBH2, NOC4L, FAM241B,
ADPRS, ANP32B, MRPL17, MRPL15, CHCHD1, PDAP1, PSMB6, MRPL11, PSMA5, SNRNP25, CDKN3, LSM2, MRTO4, AIMP2, CDK5, ACD, TARBP2, MALSU1, BYSL, PTPMT1, RRS1, MRGBP, NELFE, EXOSC4, GTF2F1,
TRAPPC2L, NSUN5, SF3B6, KCTD5, PSMC5, JPT1, RRP9, PSMC1, PQBP1, LENG1, CHCHD6, DCTPP1, PSMB4, BCCIP, MRPL13, PINX1, TSEN34, RAE1, PRPF4, SGTA, RPL35, C11orf98, NTHL1, MDH2, AC004967.7,
TFPT, DOLPP1, RPP40, SAC3D1, LSM10, PET117, BANF1, CDC34, EXOSC5, ALG3, RNF25, HMCES, SWI5, RAB5IF, ERAL1, TIMM10, ALKBH3, MPV17L2, DDX28, NUTF2, ZNF408, PSMB3, PTTG1, MEA1, POC1A,
CSNK2B, PPIH, NHP2, TOMM34, UBE2M, PRPF6, PSMC2, ACTR5, GADD45GIP1, COPE, NOP16, MRPL9, CDK4, LSM7, URM1, BABAM1, HSPBP1, EIF5A, TK1, PSMB1, PFDN2, SSNA1, LRRC42, BNIP1, UROD,
LSM4, MRPL21, RTF2, CCDC22, CUTC, RPP21, EIF3I, MED10, DNAJC8, STRA13, VPS25, CTU2, PPP4C, PDZD11, POLD2, POLR2F, POLR2J, SAAL1, DPM2, RPUSD1, ZNRD2, DCUN1D5, ARMC6, REXO4, PRMT1,
PBDC1, NR2C2AP, AHSA1, CUEDC2, GTF3C6, TIMM23, NME1, MED30, UBE2S, DDX39A, GAR1, ADISSP, CKS2, SLC25A22, CLP1, DDX49, ARPC1A, YIF1A, MAD2L1BP, NANS, UBE2T, NUDT1, ATP23, PSMA1, WDR46,
CSTF2, RHEB, TIMM13, SNRPF, CMC4, RUVBL2, SNRPB, CLPP, MRM3, TBCB, GLRX3, CIAO2B, TIMM22, GAPDH, MYDGF, POLR2E, MRPS15, MRM2, ZNF581, MANBAL, STIP1, PSRC1, PRDX4, PPP1R14B, BRMS1,
PSMD3, NRM, ELOF1, PHF5A, PAK1IP1, MRPS24, IFRD2, MRPS7, EIF2S2, PPAN, SLBP, IMP4, KARS1, RAD23A, SNAPC2, DTD1, BOP1, DOLK, DRAP1, PPP1R7, CHCHD2, CD320, ZMAT2, PFDN1, UBAC1,
PYCR1, COMMD5, MRPL28, HNRNPAB, NAA10, MLF2, ARF5, DRG1, ZNF622, FKBPL, FBXW9, RPL27, ZFPL1, TOE1, MAD2L2, LMAN2, PDCL3, DPM1, ATAD3A, VBP1, PPIA, DCTN2, SGF29, NOP10, SNRPB2,
UBE2J2, NDUFS5, GTF3A, COPRS, TRAF2, C19orf53, CFL1, SDF2L1, PPP1CA, CDC37, RPF1, TXN, HRAS, UBXN1, NOSIP, NCLN, ILF2, RRP36, MANF, SAP30BP, TRAPPC1, STRAP, LYAR, ZNF777, HTRA2
